# positive regulation of interferon-beta production

Organism: Sus scrofa
Source: Gene Ontology annotations
Aspect: biological process
Evidence codes: IEA electronic annotation; ISS sequence or structural similarity

Any process that activates or increases the frequency, rate, or extent of interferon-beta production.

Genes annotated directly (6):
- HSP90AA1 (heat shock protein 90 alpha family class A member 1): involved in, ISS
- IRF1 (interferon regulatory factor 1): involved in, ISS; IEA
- IRF3 (interferon regulatory factor 3): involved in, IEA; ISS
- RIGI (RNA sensor RIG-I): involved in, IEA; ISS
- STING1 (stimulator of interferon response cGAMP interactor 1): involved in, ISS; IEA
- TLR9 (toll like receptor 9): involved in, ISS; IEA

Genes annotated directly: involved in, IEA (27):
- ARRDC4 (arrestin domain containing 4)
- DDX3X (DEAD-box helicase 3 X-linked)
- DHX35 (DEAH-box helicase 35)
- DHX9 (DExH-box helicase 9)
- HMGB2 (high mobility group box 2)
- IFIH1 (interferon induced with helicase C domain 1)
- IRF5 (interferon regulatory factor 5)
- ISG15 (ISG15 ubiquitin like modifier)
- MAVS (mitochondrial antiviral signaling protein)
- OAS1 (2'-5'-oligoadenylate synthetase 1)
- OAS2 (2'-5'-oligoadenylate synthetase 2)
- POLR3A (RNA polymerase III subunit A)
- POLR3B (RNA polymerase III subunit B)
- POLR3C (RNA polymerase III subunit C)
- POLR3D (RNA polymerase III subunit D)
- POLR3F (RNA polymerase III subunit F)
- PTPN11 (protein tyrosine phosphatase non-receptor type 11)
- PTPN22 (protein tyrosine phosphatase non-receptor type 22)
- RIOK3 (RIO kinase 3)
- RNF135 (ring finger protein 135)
- TBK1 (TANK binding kinase 1)
- TLR3 (toll like receptor 3)
- TLR4 (toll like receptor 4)
- TLR7 (toll like receptor 7)
- TLR8 (toll like receptor 8)
- TOMM70 (translocase of outer mitochondrial membrane 70)
- TRIM65 (tripartite motif containing 65)

Identifier: GO:0032728
Synonyms: positive regulation of IFN-beta production; up regulation of interferon-beta production; up-regulation of interferon-beta production; upregulation of interferon-beta production
Parent terms: is a positive regulation of type I interferon production; is a regulation of interferon-beta production
Regulates: positively regulates interferon-beta production
